GO term: response to oxidative stress
Species: Candida albicans SC5314
Database: Gene Ontology annotations
Description: Any process that results in a change in state or activity of a cell or an organism (in terms of movement, secretion, enzyme production, gene expression, etc.) as a result of oxidative stress, a state often resulting from exposure to high levels of reactive oxygen species, e.g. superoxide anions, hydrogen peroxide (H2O2), and hydroxyl radicals.
Identifier: GO:0006979
Parent terms: is a response to stress
Child terms with annotated genes: response to reactive oxygen species (24); cellular response to oxidative stress (103); regulation of mRNA stability involved in response to oxidative stress (1)
Aspect: biological process
Evidence codes: IBA biological aspect of ancestor; IEA electronic annotation; IMP mutant phenotype

Genes annotated directly (2):
- SRR1 (Srr1p): acts upstream of or within, IMP PMID:21841121; IMP PMID:22164221
- PRN1 (Prn1p): acts upstream of or within, IMP PMID:34609160

Genes annotated directly: acts upstream of or within, IEA (6):
- GPX1 (Gpx1p)
- SVF1 (Svf1p)
- GPX31
- CAALFM_C101040WA (peptide-methionine (R)-S-oxide reductase)
- CAALFM_C500810CA (uncharacterized protein)
- GPX2 (Gpx2p)

Genes annotated directly: involved in, IBA (4):
- HMX1 (Hmx1p)
- OXR1 (Oxr1p)
- TSA1 (thioredoxin peroxidase)
- TSA1B (Tsa1bp)

Further genes annotated to more specific terms (96):
- GAL10 (bifunctional UDP-glucose 4-epimerase/aldose 1-epimerase)
- MXR1 (peptide-methionine-S-sulfoxide reductase)
- YDJ1 (type I HSP40 co-chaperone)
- RAS1 (Ras family GTPase)
- CCS1 (copper chaperone)
- AHP2 (Ahp2p)
- SOD3 (Sod3p)
- PPZ1 (salt homeostasis regulator)
- CAALFM_CR05980WA (ubiquitin-specific protease)
- YCP4 (flavodoxin-like fold family protein)
- NCE103 (carbonate dehydratase)
- SOD1 (superoxide dismutase)
- HAP42 (Hap42p)
- CTA26 (Cta26p)
- CUB1
- TFP1 (H(+)-transporting V1 sector ATPase subunit A)
- HOG1 (mitogen-activated protein kinase)
- RAD52 (recombinase)
- SSK2 (mitogen-activated protein kinase kinase kinase)
- SSK1 (mitogen-activated protein kinase kinase kinase)
- STP2 (Stp2p)
- YFH1 (ferroxidase)
- DDR48 (DNA damage-responsive protein 48)
- TRR1 (thioredoxin-disulfide reductase)
- TTR1 (dithiol glutaredoxin)
- HNV1
- RAP1 (DNA-binding transcription factor)
- SOD6 (Sod6p)
- PST3 (flavodoxin-like fold family protein)
- RAD50 (MRX complex DNA-binding subunit)
- CCP1 (cytochrome-c peroxidase)
- TLO1 (Tlo1p)
- RTG1 (Rtg1p)
- CMK2 (calmodulin-dependent protein kinase)
- PHO84 (phosphate transporter)
- TAC1 (Tac1p)
- TPS2 (trehalose-phosphatase)
- HAT1 (histone acetyltransferase catalytic subunit)
- CCZ1
- RTG3 (Rtg3p)
- RFX2 (Rfx2p)
- CIP1 (Cip1p)
- HSP21 (Hsp21p)
- SSU81 (osmosensor)
- WSS1
- PTC6 (type 2C protein phosphatase)
- YBP1 (Ybp1p)
- POS5 (NADH kinase)
- SLP3
- ZTA1
- ALO1 (D-arabinono-1,4-lactone oxidase)
- DPB4 (DNA polymerase epsilon noncatalytic subunit)
- CDR2 (Cdr2p)
- PST2 (Pst2p)
- PST1 (Pst1p)
- DOT5 (thioredoxin peroxidase)
- CAALFM_C204490WA (uncharacterized protein)
- SKN7 (kinase-regulated stress-responsive transcription factor)
- NDT80 (transcription factor)
- MAD2 (spindle checkpoint protein)
- MED3 (Med3p)
- AHP1 (thioredoxin peroxidase)
- TRP99 (Trp99p)
- SAC6 (fimbrin)
- GRX1 (Grx1p)
- SFP1 (zinc-coordinating transcription factor)
- CAT1 (catalase A)
- GRE2 (Gre2p)
- PEX1 (AAA family ATPase peroxin 1)
- SOD5 (Sod5p)
- PRX1 (thioredoxin peroxidase)
- DAL81 (Dal81p)
- MKC1 (mitogen-activated serine/threonine-protein kinase)
- AFT2 (Aft2p)
- CDR1 (ATP-binding cassette multidrug transporter)
- CHK1 (Chk1p)
- CAALFM_C702080WA (uncharacterized protein)
- MRE11 (MRX complex nuclease subunit)
- GST2 (glutathione S-transferase GST2)
- NAM7 (ATP-dependent RNA helicase)
- CAALFM_C501560CA (glutathione-disulfide reductase)
- FDH3 (bifunctional alcohol dehydrogenase/S-(hydroxymethyl)glutathione dehydrogenase)
- GLR1 (glutathione-disulfide reductase)
- GOA1 (Goa1p)
- HAT2 (Hat2p)
- SOD4 (Sod4p)
- CKA2 (casein kinase 2 catalytic subunit)
- TRX1 (thioredoxin)
- ARF1 (Arf1p)
- CMK1 (protein kinase)
- CAALFM_C205060CA (sulfiredoxin)
- CAP1 (DNA-binding transcription factor)
- MPS1 (serine/threonine/tyrosine protein kinase)
- MDR1 (Mdr1p)
- GPX3 (Gpx3p)
- ZCF29 (Zcf29p)
